SITAGLIPTIN
Homo sapiens, Harmonizome dataset DGIdb Drug Targets 2026

A triazolopyrazine that exhibits hypoglycemic activity. (Chemical Entities of Biological Interest Ontology, CHEBI_40237)

Link: https://dgidb.org/results?searchType=drug&searchTerms=SITAGLIPTIN
Set type: drug
Association: protein-drug associations by data aggregation and curation
Measurement: association by data aggregation

Genes (8):
- CDKAL1 (CDKAL1 threonylcarbamoyladenosine tRNA methylthiotransferase)
- DPP4 (dipeptidyl peptidase 4)
- PRKD1 (protein kinase D1)
- KCNJ11 (potassium inwardly rectifying channel subfamily J member 11)
- IL6 (interleukin 6)
- HLA-DRB1 (major histocompatibility complex, class II, DR beta 1)
- GPR119 (G protein-coupled receptor 119)
- CYP2C9 (cytochrome P450 family 2 subfamily C member 9)
